PACLITAXEL
Homo sapiens, DGIdb

Targets (106):
- FGD4 (FYVE, RhoGEF and PH domain containing 4): PharmGKB
- NR1I2 (nuclear receptor subfamily 1 group I member 2): agonist; GuideToPharmacology, PharmGKB
- SOD2 (superoxide dismutase 2): PharmGKB
- PIK3CA (phosphatidylinositol-4,5-bisphosphate 3-kinase catalytic subunit alpha): JAX-CKB, NCI
- FASN (fatty acid synthase): NCI
- RAF1 (Raf-1 proto-oncogene, serine/threonine kinase): PharmGKB
- MLH1 (mutL homolog 1): JAX-CKB
- LIG3 (DNA ligase 3): PharmGKB
- GSTM1 (glutathione S-transferase mu 1): PharmGKB
- FZD3 (frizzled class receptor 3): PharmGKB
- MMP2 (matrix metallopeptidase 2): NCI
- EPHA6 (EPH receptor A6): PharmGKB
- TP53 (tumor protein p53): CIViC, JAX-CKB, NCI
- SLCO1B1 (solute carrier organic anion transporter family member 1B1): PharmGKB
- MSH6 (mutS homolog 6): JAX-CKB
- PIK3CG (phosphatidylinositol-4,5-bisphosphate 3-kinase catalytic subunit gamma): NCI
- TUBA3C (tubulin alpha 3c): inhibitor; ChEMBL, DTC
- TUBB2A (tubulin beta 2A class IIa): inhibitor; ChEMBL, DTC, PharmGKB
- PDCD4 (programmed cell death 4): CIViC
- AR (androgen receptor): DTC
- JAK2 (Janus kinase 2): JAX-CKB
- TUBB8 (tubulin beta 8 class VIII): inhibitor; ChEMBL, DTC
- CBR3 (carbonyl reductase 3): PharmGKB
- TUBB1 (tubulin beta 1 class VI): inhibitor; ChEMBL, DTC, TEND, TdgClinicalTrial
- BCL2 (BCL2 apoptosis regulator): inhibitor; ClearityFoundationClinicalTrial, TEND, TTD, TdgClinicalTrial
- ACSS2 (acyl-CoA synthetase short chain family member 2): PharmGKB
- RRM1 (ribonucleotide reductase catalytic subunit M1): CIViC
- TUBA3E (tubulin alpha 3e): inhibitor; ChEMBL, DTC
- CD274 (CD274 molecule): JAX-CKB
- TUBA1A (tubulin alpha 1a): inhibitor; ChEMBL, DTC
- ABCC10 (ATP binding cassette subfamily C member 10): CIViC
- CASP3 (caspase 3): NCI
- PGP (phosphoglycolate phosphatase): ClearityFoundationBiomarkers
- TUBB4B (tubulin beta 4B class IVb): inhibitor; ChEMBL, DTC
- ARHGEF10 (Rho guanine nucleotide exchange factor 10): PharmGKB
- ASS1 (argininosuccinate synthase 1): CIViC
- DDIT3 (DNA damage inducible transcript 3): NCI
- NFE2 (nuclear factor, erythroid 2): NCI
- ABCC1 (ATP binding cassette subfamily C member 1 (ABCC1 blood group)): PharmGKB
- BDNF (brain derived neurotrophic factor): NCI
- MYB (MYB proto-oncogene, transcription factor): NCI
- FOS (Fos proto-oncogene, AP-1 transcription factor subunit): NCI
- ABCC2 (ATP binding cassette subfamily C member 2): PharmGKB
- FGFR1 (fibroblast growth factor receptor 1): JAX-CKB
- TUBB2B (tubulin beta 2B class IIb): inhibitor; ChEMBL, DTC
- EGFR (epidermal growth factor receptor): CIViC, PharmGKB
- MISP (mitotic spindle positioning): PharmGKB
- ETS2 (ETS proto-oncogene 2, transcription factor): PharmGKB
- E2F1 (E2F transcription factor 1): NCI
- ATM (ATM serine/threonine kinase): JAX-CKB
- KRAS (KRas proto-oncogene, GTPase): CIViC
- MSH2 (mutS homolog 2): JAX-CKB
- GMNN (geminin DNA replication inhibitor): DTC
- NRG1 (neuregulin 1): CIViC
- GSTP1 (glutathione S-transferase pi 1): CIViC
- PTEN (phosphatase and tensin homolog): CIViC, JAX-CKB
- AURKA (aurora kinase A): CIViC
- TOP2A (DNA topoisomerase II alpha): TdgClinicalTrial
- TRIM5 (tripartite motif containing 5): PharmGKB
- ABCG2 (ATP binding cassette subfamily G member 2 (JR blood group)): PharmGKB
- EDNRB (endothelin receptor type B): NCI
- BRCA1 (BRCA1 DNA repair associated): NCI
- NRG3 (neuregulin 3): PharmGKB
- NAT2 (N-acetyltransferase 2): NCI, PharmGKB
- TIGD1 (tigger transposable element derived 1): PharmGKB
- ABCC3 (ATP binding cassette subfamily C member 3): CIViC
- TUBB (tubulin beta class I): inhibitor; ChEMBL, DTC, GuideToPharmacology, TTD
- IL2RA (interleukin 2 receptor subunit alpha): NCI
- GSTT1 (glutathione S-transferase theta 1): NCI
- FNTB (farnesyltransferase, CAAX box, subunit beta): PharmGKB
- ERCC1 (ERCC excision repair 1, endonuclease non-catalytic subunit): CIViC
- PMS2 (PMS1 homolog 2, mismatch repair system component): JAX-CKB
- EPHA5 (EPH receptor A5): PharmGKB
- CDK2 (cyclin dependent kinase 2): NCI
- SPIDR (scaffold protein involved in DNA repair): PharmGKB
- ERCC2 (ERCC excision repair 2, TFIIH core complex helicase subunit): CIViC
- TUBA4A (tubulin alpha 4a): inhibitor; ChEMBL, DTC
- BIRC5 (baculoviral IAP repeat containing 5): ClearityFoundationBiomarkers, NCI
- FCGR2A (Fc gamma receptor IIa): PharmGKB
- ABCB1 (ATP binding cassette subfamily B member 1): CIViC, DTC, NCI
- EIF4E2 (eukaryotic translation initiation factor 4E family member 2): PharmGKB
- SYK (spleen associated tyrosine kinase): CIViC
- TUBA1B (tubulin alpha 1b): inhibitor; ChEMBL, DTC
- TUBA3D (tubulin alpha 3d): DTC
- DSCAM (DS cell adhesion molecule): PharmGKB
- CDKN1A (cyclin dependent kinase inhibitor 1A): NCI
- EIF4EBP1 (eukaryotic translation initiation factor 4E binding protein 1): NCI
- TUBB3 (tubulin beta 3 class III): inhibitor; CGI, ChEMBL, ClearityFoundationBiomarkers, DTC
- LIF (LIF interleukin 6 family cytokine): NCI
- TUBA1C (tubulin alpha 1c): inhibitor; ChEMBL, DTC
- MAP3K1 (mitogen-activated protein kinase kinase kinase 1): PharmGKB
- STMN1 (stathmin 1): CIViC
- RB1 (RB transcriptional corepressor 1): JAX-CKB
- ROS1 (ROS proto-oncogene 1, receptor tyrosine kinase): JAX-CKB
- AFG2A (AAA ATPase AFG2A): PharmGKB
- TLE3 (TLE family member 3, transcriptional corepressor): ClearityFoundationBiomarkers
- SLCO1B3 (solute carrier organic anion transporter family member 1B3): PharmGKB
- MAD1L1 (mitotic arrest deficient 1 like 1): PharmGKB
- TUBB4A (tubulin beta 4A class IVa): inhibitor; ChEMBL, DTC
- CYP3A5 (cytochrome P450 family 3 subfamily A member 5): NCI
- ERBB2 (erb-b2 receptor tyrosine kinase 2): CIViC
- NOP2 (NOP2 nucleolar protein): NCI
- SLC29A1 (solute carrier family 29 member 1 (Augustine blood group)): PharmGKB
- CYP3A4 (cytochrome P450 family 3 subfamily A member 4): PharmGKB
- TUBB6 (tubulin beta 6 class V): inhibitor; ChEMBL, DTC
- CXCL8 (C-X-C motif chemokine ligand 8): NCI
